Relations of Homo sapiens PIN1P1 in curated interaction databases, through Pathway Commons

PIN1P1 interacts with MAPT (IntAct) [PMID 16024016].